Gene list: Preadipocyte:Adipose Tissue
Species: Homo sapiens
Database: Enrichr library CellMarker Augmented 2021
Set type: marker genes of a cell type
Resource: http://biocc.hrbmu.edu.cn/CellMarker/

Genes (100):
GIMAP1 DOK2 GIMAP7 CD93 LAIR1 TFEC MS4A6A LCP2 JAML MS4A7 CCR1 FCER1G F13A1 CYTH4 MS4A14 FGD2 LILRB5 CD163 MPEG1 RGS18 VSIG4 CD84 NFAM1 GIMAP4 P2RY13
IGSF6 FCGR2C CLEC10A SIGLEC9 SELP TNFRSF1B CLEC7A AOAH ITGAX SIGLEC1 CD300LF LYZ CSF3R HAVCR2 LRRC25 NCF4 HCK MNDA CR1 PECAM1 CYBB FCGR2A HCLS1 STAB1 GAPT
SNX20 IRAK3 GIMAP6 FCGR3A SIRPB2 LILRB2 FCN1 TYROBP MS4A4A SLA FCER1A CLEC12A TLR8 PARVG C11orf21 CD36 WDFY4 LAPTM5 CSF2RB FGR GIMAP8 ITGAM FGL2 CSF1R GAB3
LY86 NCKAP1L AIF1 PTPRC LST1 HK3 FCGR2B C3AR1 C1orf162 DPEP2 GMFG SPI1 CD300A BIN2 IL10RA MYO1F CD300LB LILRB4 PLEK LILRA1 GIMAP5 RNASE6 CTSS CD53 SIGLEC7
